Organism: Mus musculus
Source: miEAA, miRWalk Pathways mature

microRNAs (34):
mmu-let-7b-5p, mmu-miR-101a-3p, mmu-miR-122-5p, mmu-miR-124-3p, mmu-miR-126a-3p, mmu-miR-133a-3p, mmu-miR-136-5p, mmu-mir-137, mmu-miR-140-5p, mmu-miR-149-5p, mmu-miR-155-5p, mmu-miR-15a-5p, mmu-miR-16-5p, mmu-miR-17-5p, mmu-miR-181a-5p, mmu-miR-19b-3p, mmu-miR-1a-3p, mmu-miR-223-3p, mmu-miR-26a-5p, mmu-miR-297a-5p, mmu-mir-29a, mmu-miR-301b-3p, mmu-miR-30e-5p, mmu-miR-324-3p, mmu-miR-340-5p,
mmu-miR-34b-5p, mmu-miR-362-5p, mmu-miR-425-5p, mmu-miR-451a, mmu-miR-541-5p, mmu-miR-709, mmu-miR-758-3p, mmu-miR-7b-5p, mmu-miR-9-5p

microRNA set: P00053 T cell activation
